Organism: Homo sapiens
Source: Probes & Drugs

Targets (5):
- CAPN1 (calpain 1): biochemical pActivity 7.66
- CAPN2 (calpain 2): biochemical pActivity 7.11
- CAPN9 (calpain 9): biochemical pActivity 5.65
- CTSB (cathepsin B): biochemical pActivity 7.82
- CTSL (cathepsin L): biochemical pActivity 8.8

Compound: Calpain Inhibitor VI
